Organism: Caenorhabditis elegans
Source: WormEnrichr library Coexpression Predicted GO Biological Process 2018
Set type: genes predicted for the term from their co-expression with genes already linked to it

Genes (200):
aap-1, ani-2, apc-1, apr-1, aspm-1, athp-2, atl-1, bmk-1, brd-1, capg-2, catp-6, catp-8, cdk-11.1, cdk-8, cec-3, ced-12, ced-7, cel-1, cep-1, cid-1, cids-2, cku-70, clk-2, cng-1, cogc-2,
coh-3, coh-4, cpsf-1, cpsf-3, crml-1, csn-3, cua-1, czw-1, daf-15, dcap-2, dcr-1, ddb-1, drh-1, drh-3, drp-1, drsh-1, dyci-1, eat-3, edc-3, eef-1G, eftu-2, ego-1, elac-2, elpc-1, eri-1,
etc-1, F25G6.9, F46F11.1, F52C6.3, fan-1, fbf-1, fbxl-2, fem-1, fzo-1, gcn-2, gcs-1, glp-1, gly-14, golg-2, gon-4, gro-1, him-1, him-17, hsr-9, htp-3, ify-1, imb-2, immt-2, imp-1, ints-2,
isw-1, K10C3.5, K12D12.5, lars-1, lem-3, let-363, lex-1, lin-5, mans-4, mes-6, met-2, mre-11, msh-2, msh-5, msh-6, mtk-1, mtm-1, mtr-4, mus-101, mut-7, nasp-2, natc-1, nfi-1, nfx-1, nmy-2,
nol-9, nop-1, npp-10, npp-14, npp-15, npp-21, npp-3, npp-6, nrde-1, nrde-2, nrde-4, ntl-2.2, ocrl-1, pam-1, panl-2, parn-1, pash-1, patr-1, pink-1, pir-2, plrg-1, pms-2, pold-1, pole-1, polq-1,
prp-8, puf-12, R05D3.12, R05D3.8, rad-50, rcq-5, rde-1, rgr-1, rgs-10, ribo-1, riok-3, rnr-1, rod-1, row-1, rpa-1, rpn-2, rrf-1, rrf-3, rsa-1, rtel-1, sec-8, sel-10, sftb-1, sin-3, sir-2.1,
skpt-1, slc-17.2, slx-1, smc-4, smg-3, smg-7, smgl-1, smgl-2, smn-1, snpc-1.1, spd-2, spd-5, spt-16, srgp-1, syf-3, T16G12.6, taf-1, tag-30, tbc-2, tbcd-1, tbck-1, tbg-1, teg-4, tftc-3, tim-1,
tlf-1, tlk-1, toe-1, tpp-2, tra-2, trr-1, tut-2, ubq-1, ubr-1, ubr-5, usp-5, usp28, vars-1, vps-16, vps-18, wdr-48, wrn-1, xpg-1, xpo-3, xpo-7, Y54E10A.11, Y67H2A.7, znfx-1, zyg-12, zyg-9

Gene set: regulation of chromatin organization (GO:1902275)
